cilium assembly (GO:0060271)
Drosophila melanogaster, FlyEnrichr library GO Biological Process GeneRIF Predicted zscore

Set type: genes predicted for the term from their co-expression with genes already linked to it

Genes (32):
- ago (archipelago)
- ana1 (anastral spindle 1)
- asl (asterless)
- Cdc6 (Cell division cycle 6)
- Cep135 (Centrosomal protein 135kDa)
- chb (chromosome bows)
- Cp190 (Centrosomal protein 190kD)
- FLASH (FLICE-associated huge protein)
- Gem3 (Gemin 3)
- Hmr (Hybrid male rescue)
- HtrA2 (HTRA2-related serine protease)
- Incenp (Inner centromere protein)
- Kebab (Kinetochore and EB1 associated basic protein)
- Klp67A (Kinesin-like protein at 67A)
- Lkb1 (Lkb1 kinase)
- MCPH1 (Microcephalin)
- mei-S332 (meiotic from via Salaria 332)
- mud (mushroom body defect)
- neb (nebbish)
- Pen (Pendulin)
- Ptp61F (Protein tyrosine phosphatase 61F)
- rept (reptin)
- Rtf1 (Rtf1)
- Smurf (SMAD specific E3 ubiquitin protein ligase)
- sub (subito)
- tant (tantalus)
- tilB (touch insensitive larva B)
- Top2 (Topoisomerase 2)
- Topors (Topoisomerase I-interacting protein)
- Ube3a (Ubiquitin protein ligase E3A)
- Usp7 (Ubiquitin-specific protease 7)
- Vps8 (Vacuolar protein sorting 8)
